# Synapsins (SYN)

Organism: Homo sapiens
Source: HGNC gene groups

The synapsins are a family of proteins that have long been implicated in the regulation of neurotransmitter release at synapses. Specifically, they are thought to be involved in regulating the number of synaptic vesicles available for release via exocytosis at any one time. Synapsins are present in invertebrates and vertebrates and are somewhat homologous across evaluated vertebrates.  Current studies suggest the following hypothesis for the role of synapsin: synapsins bind synaptic vesicles to components of the cytoskeleton which prevents them from migrating to the presynaptic membrane and releasing neurotransmitter. During an action potential, synapsins are phosphorylated by PKA (cAMP dependent protein kinase), releasing the synaptic vesicles and allowing them to move to the membrane and release their neurotransmitter.  Gene knockout studies in mice (where the mouse is unable to produce synapsin) have had some surprising results. Mice lacking all three synapsins are prone to seizures, and experience learning defects. These results suggest that while synapsins are not essential for synaptic function, they do serve an important modulatory role. Conversely, studies using transgenic mice in which neuronal signaling is abolished in specific circuitries showed that synaptic activity regulates, but is not essential to maintain, the expression of these proteins. References: PMID:2506642.

Members (3):
- SYN1 (synapsin I)
- SYN2 (synapsin II)
- SYN3 (synapsin III)

Identifier: HGNC group 1325
